Organism: Homo sapiens
Source: miEAA, miRTarBase mature

microRNAs (20):
- hsa-miR-5195-3p
- hsa-miR-510-3p
- hsa-miR-301a-3p
- hsa-miR-218-5p
- hsa-miR-130b-3p
- hsa-miR-145-5p
- hsa-miR-199a-5p
- hsa-miR-130a-3p
- hsa-miR-3666
- hsa-miR-4295
- hsa-miR-1825
- hsa-miR-335-5p
- hsa-miR-1277-5p
- hsa-miR-8062
- hsa-miR-24-3p
- hsa-miR-5011-5p
- hsa-miR-454-3p
- hsa-miR-3606-5p
- hsa-miR-199b-5p
- hsa-miR-301b-3p

microRNA set: SNTB1
